steroid biosynthetic process
Dictyostelium discoideum, Gene Ontology annotations

The chemical reactions and pathways resulting in the formation of steroids, compounds with a 1,2,cyclopentanoperhydrophenanthrene nucleus; includes de novo formation and steroid interconversion by modification.

Identifier: GO:0006694
Synonyms: steroid anabolism; steroid biosynthesis; steroid formation; steroid synthesis; steroidogenesis
Parent terms: is a steroid metabolic process; is a lipid biosynthetic process
Child terms with annotated genes: sterol biosynthetic process (16); phytosteroid biosynthetic process (3)
Aspect: biological process
Evidence codes: IEA electronic annotation

Genes annotated directly: involved in, IEA (5):
cas1, DDB_G0281487, DDB_G0286833, DDB_G0287677, smt1

Further genes annotated to more specific terms (14):
DDB_G0267448, DDB_G0269788, DDB_G0270946, DDB_G0271544, DDB_G0275359, DDB_G0279611, ebp, erg2, erg24, fdfT, hmgA, hmgB, mvd, sqle
